# Kidney-L2-Intercalated Type B

Organism: Homo sapiens
Source: Enrichr library Azimuth 2023
Set type: marker genes of a cell type
Resource: https://azimuth.hubmapconsortium.org/

Genes (9):
ATP6V0D2, DGKI, IL18, LINC01187, PDE1C, PDZD2, PPM1E, SLC26A4, SLC35F3
